peptidyl-threonine modification (GO:0018210)
Caenorhabditis elegans, WormEnrichr library Coexpression Predicted GO Biological Process 2018

Set type: genes predicted for the term from their co-expression with genes already linked to it

Genes (199):
F21D12.3 rimb-1 cca-1 daf-5 zoo-1 vab-19 cccp-1 F54D1.6 kin-2 unc-52 clip-1 mca-3 unc-79 fkh-9 cdka-1 gon-1 pde-4 cfi-1 unc-43 vha-5 dkf-2 feh-1 cpna-5 unc-82 dys-1
slo-1 unc-2 gsa-1 unc-9 vab-10 lat-2 sma-9 slo-2 unc-83 pde-6 unc-16 unc-13 rig-6 egl-4 scpl-1 rpm-1 gcy-28 plx-2 madd-4 mef-2 unc-36 unc-89 zfp-1 svh-2 emb-9
tom-1 unc-80 let-805 B0198.3 unc-70 plx-1 rnp-9 lin-2 let-2 jph-1 twk-17 mbl-1 unc-104 gap-1 F35H10.10 tbc-14 exc-7 par-1 kpc-1 pat-12 madf-9 nep-2 olrn-1 ptl-1 nca-2
frm-1 bar-1 egl-15 qui-1 K02F3.2 ccb-1 pac-1 pkc-1 mec-1 ncr-1 ckr-2 csnk-1 cst-2 egl-44 unc-58 pat-2 dlk-1 famk-1 ncx-4 dre-1 gbb-2 unc-14 mgl-2 blmp-1 ZC190.4
tub-2 abts-3 catp-7 unc-41 hlh-30 eat-17 egl-13 hlb-1 apa-2 egl-2 mlk-1 syd-1 unc-103 kcc-2 unc-51 gon-2 acy-1 unc-44 unc-73 jac-1 gpb-1 gbb-1 soc-2 aex-3 unc-53
sma-5 eps-8 nlg-1 ida-1 cpna-1 mca-2 tat-2 pdfr-1 daf-4 rbc-1 bug-1 dgk-1 jnk-1 unc-7 daf-8 ceh-18 deb-1 kin-1 atgp-1 lin-14 dyc-1 mrp-1 nhr-3 pde-3 egl-10
unc-64 tpa-1 vhp-1 tax-6 kin-20 eat-6 egl-30 trp-2 plc-1 ace-2 lin-59 tag-180 eff-1 myrf-1 gpcp-1 lgc-39 nkb-3 dop-5 che-3 trak-1 tmc-1 gid-2 unc-68 ptp-3 saeg-1
unc-10 smp-2 frm-3 npr-28 zfh-2 gar-2 egl-19 syg-1 acy-3 dep-1 dig-1 F43B10.1 unc-18 trk-1 nkb-1 hda-4 rbf-1 unc-49 dyn-1 kin-29 hif-1 camt-1 egl-8 shn-1
